# deep palmar crease

Organism: Homo sapiens
Source: Harmonizome dataset HPO Gene-Disease Associations
Set type: phenotype
Association: gene-phenotype associations by mapping disease genes to disease phenotypes
Measurement: association by data aggregation

Excessively deep creases of the palm. (Human Phenotype Ontology, HP_0006191)

Genes (12):
MAP2K1 ATP6V0A2 SEMA3E HRAS CHD7 SPECC1L MAP2K2 ASXL1 BRAF AIP RBM10 KRAS

Link: http://compbio.charite.de/hpoweb/showterm?id=HP:0006191
